microRNA set: AGGAUGU
Species: Homo sapiens
Database: miEAA, miRBase Seed family mature

microRNAs (1):
hsa-miR-1265
